Set: GOMF_MOLECULAR_FUNCTION_INHIBITOR_ACTIVITY
Species: Mus musculus
Database: MSigDB 2026.2.Mm, GO molecular function
Description: molecular function inhibitor activity
Exact source: GO:0140678

Members (673):
2810408A11Rik, a, A2m, A2ml1, Abce1, Acd, Adgrv1, Adh7, Adrm1, Adrm1b, Agrn, Agrp, Agt, Ahsg, AI182371, Akt1, Akt1s1, Ambp, Angpt2, Angptl3, Angptl4, Ankle2, Ankrd42, Ano9, Anp32e,
Anxa1, Anxa2, Anxa3, Anxa4, Anxa8, Apba3, Aplp2, Apoa1, Apoa2, Apoc1, Apoc2, Apoc3, App, Arpp19, Arrb1, Atad3a, Atp2b1, Atp2b4, Atp5if1, Bag5, Bcl2, Bex1, Bex2, Bex3, Bex4,
Bin1, Birc6, Bod1, Brat1, Brca2, Brsk1, Bsn, Bst2, C1qbp, C1qtnf1, C1qtnf5, C3, C4a, C4b, Cabin1, Calm1, Calm2, Calm3, Calu, Camk2d, Camk2n1, Camk2n2, Capn2, Casp3, Cast,
Cav1, Cav3, Ccar2, Ccl5, Cd109, Cd55, Cd55b, Cd83, Cdk5, Cdkn1a, Cdkn1b, Cdkn1c, Cdkn2a, Cdkn2b, Cdkn2c, Cdkn2d, Cep43, Cer1, Cftr, Chmp3, Cib1, Cip2a, Cit, Clec12b, Clstn3,
Cmya5, Col28a1, Col6a3, Col7a1, Commd1, Cp, Cpeb2, Crb2, Crhbp, Crim1, Cry2, Csn2, Cst11, Cst12, Cst13, Cst3, Cst5, Cst6, Cst7, Cst8, Cst9, Csta1, Csta2, Csta3, Cstb,
Cstdc1, Cstdc2, Cstdc4, Cstdc5, Cstdc6, Cstl1, Ctla2b, Ctnnbip1, Ctnnd1, Dact1, Dand5, Daxx, Dbn1, Ddah1, Ddit3, Deptor, Dffa, Dgki, Dgkz, Dkk1, Dkk2, Dkk3, Dkk4, Dkkl1, Dnajb1,
Dnajc3, Dtx3l, Dus2, Dusp19, Dusp22, Dusp3, Dut, Dynll1, Ecsit, Egln1, Elk1, Ensa, Eppin, Etfrf1, Ezhip, Faf2, Fam210a, Fbxo43, Fbxo5, Fetub, Fkbp1a, Fkbp1b, Flcn, Fnip1, Fnip2,
Frat1, Fry, Fst, Furin, Gapdh, Gapdhrt, Gapdhrt2, Gbp2, Gbp2b, Gbp4, Gbp5, Gchfr, Gckr, Glmn, Gm10267, Gm36368, Gm58496, Gmppa, Gnai1, Gnaz, Gpc3, Gprc5b, Grem1, Grm7, Gskip,
Gstm7, Gstp1, Hamp, Hamp2, Hc, Hdac6, Hes6, Hexim1, Hexim2, Hnrnpc, Hrg, Hsp90ab1, Hsp90b1, Hspa5, Hspb1, Htra2, Hyal2, Ibtk, Id1, Id2, Id3, Id4, Ifit1, Ifit1bl1, Ifit1bl2,
Igfbp2, Igsf1, Il1rn, Inca1, Inhca, Inka1, Inka2, Itih1, Itih2, Itih3, Itih4, Itih5, Itih6, Itpr1, Itprip, Kat2b, Kcna5, Kcnab1, Kcne4, Kcnk2, Kdm5a, Keap1, Khdrbs1, Kng1, Kng2,
Lamp1, Lamp2, Lgals3, Limk1, Lmtk2, Lrp6, Lrpap1, Lrrc32, Lrrc78, Lrrk2, Ltbp1, Ltf, Lxn, Ly6a, Ly6c1, Ly6c2, Ly6e, Ly6f, Ly6g, Ly6g2, Ly6g6d, Ly6g6g, Ly6h, Ly6i, Lyar,
Lynx1, Lypd1, Lypd6, Macroh2a1, Mansc4, Mapt, Mbip, Mcrs1, Mcub, Mgat5, Micu1, Mid1ip1, Mrln, Mtrnr2l7, Mug1, Mug2, Mug5, Myoz1, Naip1, Naip2, Naip5, Naip6, Nbl1, Nck1, Ncoa2,
Ndufa4l2, Nedd4, Nedd4l, Nelfa, Nelfb, Nelfcd, Nelfe, Nfkbia, Nfkbil1, Ngf, Ngp, Nherf4, Nkx3-1, Nlrc3, Nlrc5, Nlrp2, Nlrx1, Nog, Nol3, Nolc1, Notch1, Npm1, Nr0b2, Nrros, Oas1d,
Oaz1, Oaz2, Oaz3, Otub1, Oxsr1, Pabir1, Pabir2, Pabir3, Pacsin3, Pak1ip1, Papln, Park7, Parp9, Parva, Pcsk1n, Pcsk5, Pcsk9, Pcyt1a, Pde6d, Pde6g, Pde6h, Peg12, Per2, Phpt1, Pias1,
Pias2, Pias3, Pias4, Pif1, Pinlyp, Pinx1, Pja2, Pkd1, Pkd2, Pkia, Pkib, Pkig, Pln, Pot1a, Pot1b, Ppef2, Ppif, Ppme1, Ppp1r10, Ppp1r11, Ppp1r12a, Ppp1r12b, Ppp1r12c, Ppp1r14a, Ppp1r14b,
Ppp1r14bl, Ppp1r14c, Ppp1r14d, Ppp1r15a, Ppp1r16a, Ppp1r16b, Ppp1r17, Ppp1r1a, Ppp1r1b, Ppp1r1c, Ppp1r2, Ppp1r26, Ppp1r8, Ppp1r9b, Ppp2r5a, Ppp4r4, Ppp5c, Ppt1, Prex1, Prex2, Prkaca, Prkacb, Prkag2, Prkar1a, Prkar1b,
Prkar2a, Prkar2b, Prkch, Prkrip1, Prnp, Prr3, Psenen, Psmf1, Pten, Ptn, Ptp4a2, Ptprb, Ptprc, Pttg1, Pura, Pzp, Qars1, Rab13, Rack1, Rarres1, Rasip1, Rcan1, Rd3, Reck, Reg1,
Reg2, Renbp, Rgs2, Rhoh, Rnh1, Rpl11, Rpl23, Rpl37, Rpl5, Rps15, Rps20, Rps7, Rptor, Rrad, Rtkn, Sbf1, Scg5, Scn1b, Scn3b, Serpina10, Serpina11, Serpina12, Serpina16, Serpina1a, Serpina1b,
Serpina1c, Serpina1d, Serpina1e, Serpina1f, Serpina3a, Serpina3b, Serpina3c, Serpina3f, Serpina3g, Serpina3i, Serpina3j, Serpina3k, Serpina3m, Serpina3n, Serpina5, Serpina6, Serpina7, Serpina9, Serpinb11, Serpinb12, Serpinb13, Serpinb1a, Serpinb1b, Serpinb1c, Serpinb2,
Serpinb3a, Serpinb3b, Serpinb3c, Serpinb3d, Serpinb5, Serpinb6a, Serpinb6b, Serpinb6c, Serpinb6d, Serpinb6e, Serpinb7, Serpinb8, Serpinb9, Serpinb9b, Serpinb9c, Serpinb9d, Serpinb9e, Serpinb9f, Serpinb9g, Serpinb9h, Serpinc1, Serpind1, Serpine1, Serpine2, Serpine3,
Serpinf1, Serpinf2, Serping1, Serpinh1, Serpini1, Serpini2, Sh3bp5, Simc1, Sin3a, Sirpa, Sirt1, Ski, Slc15a1, Slc30a1, Slc4a1ap, Slco1a7, Slco1a8, Slco5a1, Slco6d1, Slit2, Slpi, Slurp2, Smad6, Smad7, Smcr8,
Smo, Smr2, Smr2l, Smr3a, Smtnl1, Snap91, Snca, Snip1, Socs1, Socs3, Socs5, Sorl1, Sost, Spink1, Spink10, Spink12, Spink14, Spink2, Spink4, Spink5, Spink6, Spink7, Spint1, Spint2, Spint3,
Spint4, Spint5, Spock1, Spock2, Spock3, Spop, Spopfm2, Spopfm3, Spred1, Spred2, Spry1, Spry2, Spry4, Sri, Stfa1, Stfa2, Stfa2l1, Stfa3, Stk39, Stom, Stoml1, Stoml3, Stx1a, Stx7, Stx8,
Styx, Styxl1, Sumf2, Supt4a, Supt4b, Supt5, Swsap1, Taf1, Taf3, Tank, Tcf23, Tdpoz1, Tdpoz2, Tdpoz3, Tdpoz4, Tdpoz5, Tdpoz8, Ten1, Tesc, Tesk1, Tfdp1, Tfpi, Tfpi2, Thbs1, Thrsp,
Timp1, Timp2, Timp3, Timp4, Tiprl, Tmbim6, Tmc7, Tmeff1, Tmem225, Tmx1, Tnks, Tnni3, Tprn, Trib1, Trib3, Trir, Tsacc, Tsc1, Tsc22d3, Txnip, U2af2, Uaca, Ube3d, Uchl1, Uchl5,
Ucn, Ugt1a1, Ugt1a2, Ugt1a6a, Ugt1a6b, Ugt1a7c, Ugt1a8, Ugt1a9, Umodl1, Uri1, Usp10, Usp14, Uvssa, Vamp8, Vti1b, Wap, Wars1, Wdtc1, Wfdc1, Wfdc10, Wfdc11, Wfdc12, Wfdc13, Wfdc15a, Wfdc15b,
Wfdc16, Wfdc17, Wfdc18, Wfdc2, Wfdc21, Wfdc3, Wfdc5, Wfdc6a, Wfdc6b, Wfdc8, Wfdc9, Wfikkn1, Wfikkn2, Wnk1, Wnk2, Wnk3, Wnk4, Wwp2, Xiap, Ywhab, Ywhae, Zfas1, Zfp451
